Gene set: nervous system disease (part 1 of 2)
Species: Homo sapiens
Database: Harmonizome dataset GWASdb SNP-Disease Associations
Description: A disease of anatomical entity that is located_in the central nervous system or located_in the peripheral nervous system. (Human Disease Ontology, DOID_863)
Link: http://jjwanglab.org/gwasdb/gwasdb2/gwasdb2/go_trait/DOID:863
Set type: disease
Association: gene-disease associations by manual GWAS curation
Measurement: genetic association by data aggregation from genome-wide association and other genetic association studies

Genes (3895):
TOMM40 CFH ARMS2 HERC2 GABRG3 APOC1 OCA2 HLA-DRA NECTIN2 MAPT CFB C2 TSBP1 NOTCH4 TAS2R38 TCF19 SKIC2 MC1R WHR1 PRRC2A MSH5 BTNL2 HLA-DQA1 MUCL3 C6orf15
MCM8 CFHR4 CRHR1 PSORS1C1 VARS2 POU5F1 GPANK1 TRIM31 RBFOX1 MUC22 MUC21 HTRA1 ABCF1 PTPRD IL23R HCG18 TMEM150B RNF39 CDKN2B POLR1H LPP AFG3L1P HCG9 MEIS1 SNCA
PSORS1C3 MICB CSMD1 APOE GPSM3 LRP1B STAT4 ATOH7 ASTN2 LRRK2 C3 PRDM16 CTNNA3 PTPRN2 ZNF276 GLIS3 LRRC4C PRNP LRP1 DPEP1 KANSL1 SPATA33 TNXB CLEC16A CTIF
NPAS3 RERE CDH13 BCAS3 CLU COL5A1 CNTNAP2 CNTN4 ATXN2 ABCA7 PTPRT GRM7 DAB1 ERBB4 FRMD4A ATG16L1 UIMC1 KSR2 CLSTN2 TCF4 DCLK1 TRPM8 CDKAL1 SPIRE2 PSMA4
IRF4 ZC3H3 PLA2G3 TRAPPC9 SPON1 SOX5 MACROD2 SLIT3 CR1 CTNNA2 TACC2 IVD LTBP2 MS4A6A LOXL1 DNAJC6 EHMT2 PCDH15 BLTP1 BAG6 FHIT COL4A2 KCNT2 CDK10 PTGER3
CDKN2B-AS1 SPPL2C SLC2A13 CFHR1 TENM4 TNPO3 BTN2A1 LRRK1 SYN3 ANKRD55 BANK1 DHX15 PIGQ FANCA NALF1 NVL CNTN5 NSF FNDC3B MIR99AHG RORA ADAMTSL1 SUGCT NCOR2 RASIP1
PRKN ADARB2 SLC24A4 JPH3 UNC13C SDK1 CDH4 OTUD3 NEDD4 CHEK2 STK32B TSHR TSPAN9 LAMA2 ITGAM VOPP1 PRKG1 LRPAP1 AKAP12 NRXN3 MDGA2 LARGE2 MOBP PRH1-PRR4 PEX14
LRRC20 GABBR2 PLEKHA1 FARP1 CAMK1D SORCS2 DSCAM EEF1DP3 RREB1 GRIA4 HS6ST3 ASPA SETBP1 SGCZ DPP10 CTNND2 LOC100129620 GPC5 BRSK1 RELN MAP2K5 TNIP1 HELQ PLEKHA7 LAMA3
CHMP1A HMGA2 TMEM132D SHISA6 PSMB4 SCFD2 ETV6 BTBD9 CUL9 TACR1 PHACTR1 HLA-F-AS1 PHF21A CPNE4 TYR MARCHF1 GALNT17 ROBO2 LARGE1 CCT2 RFTN1 MYPN PM20D1 ARL15 MGAT5
CHN2 ERBB3 PRDM7 FGD4 PML ARID3A TRDMT1 PAK5 FUT2 ADAMTS9-AS2 NCKAP5 PUS10 UBE2A NPLOC4 NAV2 IQGAP2 LOC100128714 COL13A1 EFNA5 TNFRSF13B KANK1 NAA25 HLA-DMB TAF4 ALDH1L1
APBB2 ADAMTS6 FGF12 TENM2 MTHFD1L KCNMA1 ESRRG ADAMTS16 DPYD MARCHF10 GRID2 NKX2-3 DBNDD1 LIPC FOXP1 AGAP1 LOC100506023 PRIM1 VAV2 ERGIC1 BABAM2 GMDS AKAP6 LINGO2 NRXN1
DMD CCDC62 AK5 GLIS1 ZNF385B CD2AP TAP2 RAB3C LOC100506532 NELL1 BIN1 TMEM132C NLRP11 NKAIN2 PCSK5 PXDNL ITPK1 ACSS1 PITRM1 MAPT-AS1 MCCD1 OSGIN1 CARINH MAML2 TCF25
OPCML PRKCE KIRREL3 ZNF536 TAFA1 CAMK2D ALPK2 CST2 PLXNA4 COL8A2 AGBL1 RBMS3 CXCL12 RPTOR GRIK2 PALM2AKAP2 FAT3 CNNM2 NBPF3 SIRPG ABCA1 PLXDC2 SLC44A4 KDM4C HIP1R
BICC1 SMAD3 ZBTB41 ANKRD11 LINC00578 RNF5 PLEKHM1 VIPR2 GSDMB CPLX2 CFHR5 FMN1 GFRA1 NEDD9 CREB5 WNT3 ADPRS DSCAML1 ANK2 NDST4 IDO2 GAS7 DENND2A CACNA1E PVT1
UHRF1 PPP1R12B ABRAXAS2 FAM53B STK39 PPM1H RHBDL2 EXOC3L2 TTC3 ITGA8 NELFE LZTR1 ARID5B TIAM1 DLGAP1 LMO7 SLC39A11 XKR4 PBX1 DIDO1 MIPEP ADAM12 DTD1 NEGR1 ATP8A1
PLCB1 SPTBN4 CCSER1 CD58 RASGRF1 ATXN1 BACH2 NXPH1 GPC6 LIN28B CD86 CELSR1 MSRB3 ETS1 DENND1A ABCC1 TNKS SBF1 CETP MIR9-2HG KIAA0040 MYH9 TMTC2 SORBS2 WNT16
MEF2D WWOX ALPL MCUB CD226 WNK2 MTUS1 SPOCK1 PDZD2 MAGI2 STAT6 ADCY2 PDE6C FAM3C NUP210 HPSE2 ZNF483 FHOD3 NKAIN3 LUZP2 PPP3CA CTSH KIAA0825 PTPRG ATXN7L1
ZBTB20 HLA-DQA2 HLA-DQB2 TRIM65 CACNA2D1 FUT7 IRAG1 IL13 HLA-DRB4 MPZL1 EVI5 ZMAT4 ARVCF ASIC2 CAV2 CCDC85A PRKCA TAGAP RASGRF2 SLC24A3 ANK3 SEMA3A ZGPAT CUBN ASH2L
ACTN4 SORL1 TFF1 EMC8 PARVB C9orf72 CBLB SCN1A COL25A1 SERPINF2 AKAP13 DNAH9 HDAC9 F13B CADPS TLK1 PDE7B IRF5 RAD51B EPAS1 PVR PPP1R37 NEDD4L LOC284395 COX7B2
NCAM2 SNTG1 UNC13A PDE4D RIT2 SPPL3 NXN WDR41 TRAF1 TNFRSF1A MYO1D CPAMD8 ASPM JAZF1 RSU1 TANC1 MCCC2 ITPR2 ILF3 ARHGAP24 SPATA2L PARD3B MYO18B BCL3 EVA1A
COL4A3 LIMCH1 BMPER PTK2B DISC1 EPB41L4A EXO1 TRIM2 HS3ST4 CDH8 ITPRID1 C14orf39 PDE9A TNFSF14 MAST4 AHI1 RXRG ZNF385D ABCC9 WDFY2 SEMA6D CPNE7 EIF2AK1 PHACTR2 EPHA5
NCK2 TRPM1 TRIO LTBP1 PTPRR COL27A1 ADGRL3 BTBD16 NTRK3 PAK1 NDUFA10 SKOR2 DNAH5 TLL1 LACC1 NALCN MEGF11 UNC5C AGBL4 PTPN2 SVIL WIPF3 PPP1R3B MYO16 COL11A1
SCNN1A WDR33 FMN2 ALK KIF26B RNASEL FOCAD ROR1 LHFPL6 SRGAP3 COL23A1 SPTBN5 IGF2 MTOR POLG RSPO1 COL8A1 EIF2AK3 CAST GRAMD1B DCC ERC2 ITPR1 MTHFR TRAPPC3
SPG7 RMDN2 PKIA TNFAIP3 OSBP2 PKNOX2 XYLT1 LOC253573 PDE4B FSTL5 FILIP1L ARHGAP22 ST3GAL3 KCTD8 SPATA2 KIAA1549 EPS15L1 MSRA RNF150 KCNIP1 MALRD1 ADGRA2 FBN2 DNER NUB1
LOC285692 MAPK1 B3GLCT CEP43 LOC100505718 RGS12 CDH11 CRMP1 ZNF423 ERG MST1 SLC6A5 CAMTA1 CHL1 UBASH3A MECOM HIP1 INAVA PRKCB PIK3C2G ABCA13 LRFN2 MMEL1 NAALADL2 LINC00290
ATP6V0A4 SORCS3 FNDC4 IFT54 TREM2 SLC41A1 LOC285423 STH NFIB PARVG KCNQ5 LY86-AS1 MYO3B ATP2C2 SLC24A2 OSBPL10 GALNTL6 LMBR1 SEZ6L ARSB ARHGAP31 COL22A1 GRIN2B BCAM TECRL
DGKQ CNTNAP4 CSMD2 CDH23 LONP2 SGMS1 F13A1 AGPAT1 RBFOX3 KALRN PCDH11X TMEM175 CFHR3 RDH5 IL1RAPL1 SPAG16 NRG3 MAPRE2 PRRC2C LPAR1 GPCPD1 MAP2 MTSS1 LEPROTL1 CAPN13
GLI2 PPP2R2C FGF13 TBC1D4 MTMR7 PRKAG2 PCDHGB4 RABGAP1L SSBP3 MEGF10 TENM1 LOC100287944 SYCP2L PTCHD1-AS IGSF21 CTBP2 PROM1 GRID1 VAX2 CADPS2 SULF1 CDYL2 CHURC1 ABCC4 FAM194C
RPSAP52 ELMO1 USH2A PTK2 GALNT18 THRB SUV39H2 ANO4 PTPRM NUCKS1 COLEC12 IL2RA GRIK4 SCHIP1 HLA-DMA CCR6 ABTB2 TGFBR3 GRM8 CMIP CD69 MOB3B RAPGEF4 IFIH1 SNTB1
SLC16A8 CYP7B1 AJAP1 PDCD11 SLC14A2 CPNE3 SUN3 PDGFD FTO PRKD2 DIAPH3 SEPTIN9 CYP24A1 TRIM47 TGFBR1 CFHR2 DGKB TNFRSF11A SLC17A8 PARL PLCXD3 CDH12 CLEC12B STX6 DOK5
CRB1 TNFRSF10A GRIN2A AXIN1 PGCKA1 NBEA ZHX2 SMYD3 CMSS1 CHRNG METTL1 VASH2 CNTN6 CDSN KIF21B COL19A1 SPEF2 TRPC4AP BZW2 CNTN1 FRMPD4 ARHGAP44 NTRK2 DIAPH2 TNIK
PIAS2 CTLA4 ST18 DNAH11 VAV3 PATJ GAB2 SLC7A8 EPB41L4B RAP1GAP2 ETV1 TDRD3 SPTBN1 KCNK5 SLC9A9 PDE10A CAMK4 COL18A1 SEMA5A ZBTB38 ATP10B STARD13 GSTA4 NSD1 ITPKB
TRPC4 LRIG1 ENOX1 PCSK2 CLRN3 IFRD1 CAP2 MICAL2 ANTXR1 SHROOM3 ARAP2 C14orf132 ZNF618 ADCK1 LEKR1 SCN2A PARP8 DAZAP1 DDX39B PCSK6 LSAMP PRUNE2 TPTE2 EDA MTUS2
TCN1 SRSF2 SP140 STAT3 GRAMD2B ZBP1 KCNAB1 FLJ45872 GRK5 SCN4A LIMS2 RYR1 APBB1IP TGFB1 RNF44 TNFSF15 SLC30A8 PDGFRA MAPKAP1 CDHR1 DPYSL3 MCCC1 KIF1B SLC30A7 TMEM248
THSD7A LAMP3 CWC27 ASAP1 EDEM2 BMP6 VSNL1 MAGI1 FHDC1 KCNH1 MGAT5B SLCO3A1 PDZRN4 RETREG1 BRD2 NCOA5 WRN COLGALT2 RYR2 SPRED2 CSF1R ADAMTS18 HECW1 TTC27 IGF2R
ZFP64 DRC4 ZEB2 ZCWPW1 BICD1 PCNX1 TBC1D22A LINC03122 SNHG32 CLIC5 RSPO2 IGSF5 ATF7 CPED1 MYLK4 RASSF5 FAM47E RPGRIP1L PPT2 COL14A1 DIPK1A STAU2 CAPN9 ARHGEF10 ZMIZ1
INSR C7orf57 CACNA1G F5 STAT2 BST1 FGF14 SEMA3F RAPGEF5 SHISAL2A LOC100506459 TRMT13 VPS13C PLB1 TRAF3IP2-AS1 TRIM15 CEMIP EYA4 NME9 TANC2 SNX10 VCAN ITLN1 EPHB1 STAP1
PSORS1C2 FOXO3 CYP27C1 TBXAS1 NIN GRIK1 BTBD2 PTPRO CMTM8 GPM6A FOXN3 ITPR3 ADCYAP1R1 NF1 DLG2 CACNA1C FBLN2 AGAP2 CHSY1 CYP19A1 SUSD2 HORMAD2 ATXN2L NOL4 SBNO2
EPHA6 PIK3R5 SUSD3 OSCP1 GAK METTL4 EML1 DHX16 RGS6 ICOSLG GALNT13 RIN3 KLHL7 EIF2AK4 CHRM2 UST ITGA9 MYOM2 THSD7B FBXO15 SRBD1 MALT1 TIMMDC1 ADAMTS14 LOC400794
TG CNTLN RNF125 FRAS1 SATB1 LOC729911 SV2C SLC8A3 MBTPS1 TP73 KDM4A MAP3K20 RIMBP2 LINC02389 COL4A1 CACNB2 KLHL29 SYT17 MCTP2 WWC1 CD6 AOAH SLC35A3 ATP6V0D2 EYA1
SGIP1 ZNF778 PLA2G4A PALLD MAMLD1 PEMT BSX MADD MTA1 PHRF1 DKKL1 GNL3 ZNF767P ANKS1B PDE3B SYNE1 CACNA2D3 GPR75-ASB3 SKAP2 SREBF2 CEMIP2 LOC100288181 NKPD1 STX8 SORBS1
ADAMTS9 NCSTN ICOS CADM2 SYNPO TCF12 PCDH7 CRTC1 MUSK WDPCP PRKCQ SASH1 TNR ATP8A2 RRP1 CD1E CRACD CALN1 WBP2 AAK1 CASC15 TJP2 KAZN ADISSP LRRTM4
CHAMP1 PXK ACOXL ADRA1A LOC158435 BPIFC DOCK2 MLLT3 LOC284294 PTPRZ1 POU2F3 PLEK FERMT2 SBNO1 LOC646021 LOC643542 ZNF311 GPR160 CD40 PLEKHG5 MBP NDST3 SGCG INS-IGF2 ELP3
NTF3 USP53 KRT18P55 MAML3 CRACR2A ADAMTS17 SLC25A26 CHST11 CNTNAP5 CEP85L MPV17L2 CD8B CLECL1 BEGAIN CAMSAP2 SAP30L CELF1 MERTK TRIM66 USP37 VIT DOCK1 DNM1L GABRB3 AMPH
WDR64 GFOD1 RPS6KA2 WDR25 ABTB3 ATP2B2 RUFY3 AUTS2 ALPK1 GOLM1 SH3RF1 DZANK1 MIPEPP3 PLXNA2 MED12L PIEZO2 KHDRBS2 ANK1 JARID2 PLD5 DNM3 CENPBD1P CYFIP1 REPS1 HEMK1
TSNARE1 C1orf87 ARSG EEPD1 CELF2 TRAF3 C2CD2 PPP1R14C PALD1 EYS NHSL1 CASP6 GLRX WDR1 ZFHX3 LGMN KIF16B CFAP43 ADAD1 ANO2 LRMDA GRM4 HDAC4 PDSS2 CLMN
REST RBM6 FLI1 CIMAP1B BATF SLC15A2 COL10A1 TMCO1 IL7R PCCA KIFAP3 PICALM PLPPR5 KCNK2 RAB3B CYRIA C8B EGFL8 TTLL11 GUCY1A2 CDC42BPA WIPI2 PRR5 SCAI PASD1
FAM169BP CABIN1 RAB5B DLEU7 EGFR ICA1L RIMS1 SIM2 PCDH9 ITSN2 SLC45A3 OGT NDST1 CDK13 BBS9 VWA5A TEK DIRC3 SCAMP5 TACC1 ZFYVE28 GNA12 TARS3 TP63 ZNF792
GNG7 DHRS3 IKBKE METAP1D DAOA-AS1 ZFP90 CASS4 ZNF292 TGM6 KLHDC8B LOC100506047 MLANA HLX ENPP6 UPF2 SLC35F3 ADGRV1 SCARA5 CPE MGAM ARHGEF3 LDLRAD4 MBD5 ANO3 CYB5A
RTF2 SENP7 PACRG TRIM58 IL17REL RORB CHRM3 NR3C2 RUNX3 MACIR DNAAF4 SRRM4 EFEMP1 ATP8B4 KLF12 TMEM163 EGF FAM107A SNX8 ZMYND11 CRADD RIMS2 MMUT NUSAP1 KDM3B
GCFC2 CCDC73 PIP4P2 MTCL1 PPP1R16B GABRA3 FAM178B DDAH1 ADAMTS12 ROS1 DNAJC1 FAM167A ECE1 KCNU1 SREBF1 HYDIN ARHGAP10 DOK6 ABHD17C LSP1 LOC100506272 COL26A1 WDFY3 SH2D4B CARD6
SLCO1A2 CYP17A1-AS1 HLA-F LHCGR SLC9A8 ADAM10 SEC23B CRIM1 SLC38A1 SEC22A PLA2G12A KLHL3 NDUFAF6 SP6 FIGN PDE11A CNGB1 SMARCA2 ZDHHC21 TMTC1 UGGT2 ELOVL6 ATL1 PCNT PLPPR1
TBXT TTC7A RANBP9 GALM RPS6KB1 KPNA3 SYNPR NFASC MCC ARHGAP18 WWP1 CERS2 MANBA EMC1 UPP2 ZBTB46 EEFSEC AKT3 ANKRD29 LOC339529 SLC1A2 ICAM3 TIMP3 MMRN1 TNMD
IL1RAP CCDC3 ARHGAP26 GUCY1B2 ZFPM2 CCDC125 DMGDH KCNN3 TANGO6 KCND2 NR1H4 OPRM1 CORIN LOC440040 SHROOM4 IQCE GRIA3 EGFEM1P CC2D2A MCF2L2 MS4A4E ITFG1 SMOC1 SH3KBP1 TSPEAR
TLL2 KCNK9 OTX2-AS1 LAMC3 MATR3 FAM133A MYOM3 WIF1 HAPLN1 SDR9C7 CDC50CP ITGA4 METTL24 BCAT1 FBXO5 DCLK3 NAA16 CDK14 MAP3K21 MYO10 HSPA1L RAB20 CLEC5A SLC7A7 RAMP3
CNIH3 GLT8D2 KCNIP4 FLJ45831 UNQ6494 SV2B CCDC82 CNDP2 TMC3 AFF1 HAUS1 OLFM2 MIR100HG TXNRD2 CYCS SRPK2 BANP ENTREP2 BNC2 TYW1B RBMS1 LASP1 IGFN1 LRRTM1 LAMA1
PRPSAP2 SGPP2 AVEN BORCS7-ASMT PDE1A EML6 PNP ZNF804B CEP128 OSBPL1A HCG22 MKLN1 ATRNL1 FFAR4 NETO1 HACE1 SLC4A8 ECE2 PRKRA LINC01621 UCHL3 CENPV SPPL2A MYSM1 DPP4
SNX29 SARM1 TVP23C GNA14 NAV3 WDR7 NEK2 FBXW8 EDIL3 KDM4B COL28A1 TOX SLC6A1 ABCA9 TSHZ2 MXRA5 MEIS2 HLA-DOA MCPH1 LOC100128554 LOC729173 PRSS53 TIMELESS TRIP4 SCIMP
VAT1L RGS7 FGD5 FCER1A MGST2 IPPK LOC100294145 CGNL1 CEP192 PRKAR2B ADGRF5 ZNF383 PFKP SGSM1 SLC16A7 FMR1NB KIAA0513 SAE1 MMP17 EXOC4 SH3GL2 DCHS2 FRMD6 SAXO1 ERICH6B
GPR152 KCNMB3 SACM1L CD1A EXOC2 MAP3K15 ANO1 MYH13 AGK TLE4 DOCK8 PHLDB2 BOK WAPL AP2A2 IL33 SUMF1 STK36 SHB PLPP4 SIMC1 LRAT DENND11 GPC4 KCNJ6
CLPTM1 GRIP1 RAI1 CAPG SIPA1L2 MPHOSPH9 ARHGAP20 ACKR1 NDUFAF2 MYNN SNHG28 LOC729305 NCS1 TMEM39A SQSTM1 PKHD1 ADD3 SLC15A1 TLE2 ADORA1 GLYATL3 SLX9 MRPL37 SCN2B CCDC102B
SPTLC3 CNKSR3 SYK DMXL1 SCN8A CCDC83 FER1L6-AS1 FLT1 BORCS7 VPS13B ADCY9 VSTM4 HERC1 DAB2 ABCG1 ARHGEF2 PDE8B FBXL17 MARCHF4 KBTBD11 ZNF433 WASL UBXN4 TACR3 SLC1A7
CCDC134 DCUN1D1 PRKCH BLTP3A SLC35F1 DOCK9 TRIM27 CDC45 TRMT9B LOC100379224 TTLL4 LY6G6F NCR2 TDRD10 CHODL ZNF827 BIVM CDK1 PITPNA LOC390956 ADCY8 LINC01551 MROH8 SLC4A1AP PTGES3
NDFIP1 MPP7 SLC44A5 B3GALNT1 SS18 IQCH ZDHHC6 NR3C1 FLJ32955 PLEKHG1 SMPDL3B PTPRK CIT DNAJB11 PRCP YAP1 PRELID3B CDKN2A AIG1 ARHGAP42 MIP OTOG RUNDC1 LOC643339 GOLGA8H
VEPH1 FMNL2 KLHL25 SGCD SIX6 FBF1 APOC4 NMT2 UTP20 CD93 CNKSR2 NRP1 FCRL3 RPL5 CDON LIMK2 GATAD2B SAR1A DYNC1H1 UNC13B PPARGC1A PPARD ERI1 MGAT4C BMPR1A
SGF29 PROP1 NUPR1 CDH2 CEP15 CS DCDC2C MMP8 DUSP16 ITGAL ANKRD45 MOG NSMCE2 IL6R STX2 HTR4 USP36 GPM6B CDH20 PRF1 MAPK8IP1 HPCAL1 EPHA1 ALCAM PITPNC1
CDH1 SLCO6A1 KCTD7 MAP3K7CL SLC7A1 LOC100506085 CHST12 PLCL2 ULK2 CYP2C19 SLC39A1 DSG3 EGFL6 SNX24 HCN1 STK24 GATA4 SELL C1GALT1 CARMIL1 KCNQ3 SPSB1 COMMD6 INSIG2 SELP
MRPL38 C9 TCP11L1 CFAP45 GDA ADORA3 LOC339622 NTMT1 PPM1L YY1AP1 CPB1 NT5C2 TVP23B QRFPR CAPN7 COMMD10 TOGARAM2 IFT74 LOC400655 EPB41L2 ZFHX4 LOC343052 CTXN3 DENND4B ODAPH
PRDM15 KCNE3 ZNF320 PMF1 PTPRF PAK2 CNOT2 CCDC102A LDB2 SUCLG2 PEX16 SIPA1L3 UNC13D MDK STUM OBSCN LOC284379 SET MSN CASP7 TOM1L2 UBR7 VAT1 TIAL1 YWHAG
POLN RNF115 MET KLHL22 CHD4 SUSD1 CRBN MYO3A SLC35D2 DYNC2I2 AXDND1 CLVS1 RPN2 PHC1 METTL16 SALL3 MATCAP2 CLIC6 RIMS3 FRAT2 EIF4EBP2 ELP2 HAAO PIWIL1 ANGPT4
ZNF74 GFPT2 IGSF9 ZNRF1 SNED1 KPNB1 CPEB4 FAM149A PHF20 MFHAS1 IL12A MGST3 SLC71A2 ADRA1B NKX2-1 HLA-DRB1 PDE7A LRRC61 SLC2A9 OSBPL6 BMP2 FIG4 LOC100147773 LOC728755 PIBF1
PHLPP2 ZNF527 IGLL1 NT5C1A VTI1A BASP1-AS1 MXI1 STK11 PTPA POPDC3 CHD6 ATF6 MORN2 LOC339685 IL22RA2 PROX1-AS1 SAMD12 ZNF224 DIP2C ADGRG1 FOXK2 NAV1 CENPC SKA1 CHUK
KRT82 USP35 ANKRD44 SULT1A2 MTHFD1 TNPO2 ZNF197 SERPINA1 MFSD1 RNF114 CRLS1 RELB CORT CSGALNACT1 SLC28A1 UTS2B CTC1 STK10 NCAM1 EFR3A SPAM1 MAL2 GLI3 CASZ1 CCDC158
UBE2Q2P1 DRG2 PRKAG3 OPRD1 RSPH4A NUDT8 CPNE8 PRRG4 CFAP299 IMMP2L HSDL1 ZNF555 ALDH18A1 TNFSF12 HS3ST3A1 AKAP11 ARMC9 PTGDR MTG2 AFAP1 DNM1 LOC100652824 TPRXL SNORD48 GEMIN7
ZNF615 IFI44L PAN2 ACOX1 TAFA5 CEP44 KRT74 LINC03033 PKD1L1 BTK PSMF1 PIKFYVE ZDHHC14 DLGAP2 DAPP1 TRPM3 PPP1R11 RNFT2 SVEP1 TRIM10 TCF20 DDX31 MS4A2 MLF2 DEGS2
SLC6A17 TOMM34 KREMEN1 GJA8 SDCBP2 MYRIP SLC27A2 ATAD3B CSTL1 TTLL5 TRPM7 ZFP41 LOC100288637 SCGB2A2 GID8 SLC9C2 ARHGAP11B INHBC CALHM1 GNB3 AMZ2P1 DYSF USP5 TRDN YBX3
PRDM5 SLC24A5 REC114 RASGRP4 CUL2 MAP3K19 KLHL20 AIP CHCT1 DARS2 SLC44A2 NAPEPLD CLDN14 LINC00477 CYP7A1 IKZF3 BRPF3 ROBO1 RNF213 TBC1D1 SAPCD1 TGM7 CYP4Z2P NTNG1 EPHX1
CYP4F11 SLC25A45 MYO1E CDH6 NPHP3 NAA30 RNF145 TFB1M ZNF71 COL4A4 SLC12A8 LOC145783 ZHX3 MORC1 TNRC6C SAMSN1 OR2L13 POLR3C CREM BNIP2 CDKL1 SYN2 KIF18B POLQ MYO5A
MS4A4A SLC12A9 DDR2 KIFBP MFSD11 PTGES ELAVL4 N4BP2L2 CERS3 WDR88 NHLRC2 CRHBP TPI1 PAG1 RCAN2 FANCE TIMP2 IL34 FRA10AC1 PRTFDC1 KLHL7-DT ERMP1 MBTPS2 ZNF608 FYB2
